Organism: Homo sapiens
Source: KEA3, mentha library
Content: binding partners from mentha

Interacting proteins (7):
WDR82, FKBP5, BCAN, VCP, CDC37, AIP, NXF1

Kinase: ULK3 (unc-51 like kinase 3)
